# Wrinkly skin syndrome

Organism: Homo sapiens
Source: Enrichr library Rare Diseases AutoRIF ARCHS4 Predictions
Set type: genes associated with a disease
Resource: https://amp.pharm.mssm.edu/geneshot/

Genes (200):
AARS1, ABCC1, ABL1, ACACA, ACIN1, ACLY, ACSS2, ACTN4, ADIPOR2, AHCY, AKT1, ANKRD52, APH1A, ATAD3A, ATXN2L, BAG6, BLTP2, BSG, CAD, CALR, CARM1, CCAR2, CCT3, CCT7, CERS2,
CHPF2, CLUH, CNOT1, COPG1, CYP11A1, CYP17A1, CYP21A2, DAZAP1, DCAF15, DDB1, DDX54, DHCR24, DHCR7, DHX37, DHX9, DNM2, EEF2, EIF3B, EIF3C, EIF4G1, EIF4H, EPHB4, ERF, ERGIC1, ESYT1,
FADS1, FADS2, FASN, FDXR, FKBP10, GALNT2, GANAB, GATAD2A, GCN1, GTF3C1, HCFC1, HDGF, HDLBP, HIRA, HNRNPL, HNRNPUL1, HSPA9, HSPD1, HYOU1, ILF3, INCENP, INPPL1, INTS1, IPO4, IPO7,
IRAK1, KDM5C, KHSRP, KIFC1, KLF16, KPNB1, LARP1, LASP1, LDLR, LMNB1, LMNB2, LONP1, LRP5, LRPPRC, LRRC59, LSS, MAZ, MCM2, MCM4, MCMBP, MGAT4B, MLEC, MOGS, MTA2, MVD,
MYBBP1A, NACC1, NCAPD2, NCLN, NOC2L, NOMO1, NOMO2, NONO, NOP14, NOP9, NPLOC4, NR5A1, NUP188, NUP205, NUP210, NUS1, P4HB, PCNX3, PCYT2, PDCD11, PDIA3, PDIA4, PDIA6, PES1, PHF19,
PIEZO1, PKM, PLCB3, POFUT1, POLD1, POM121, PPP6R1, PRKCSH, PRMT5, PRPF19, PRPF8, PRRC2A, PSMD3, PTBP1, RAD23B, RAVER1, RCC1, RCC2, RNF40, RPN1, RRBP1, RUSF1, SCAF1, SCAP, SCARB1,
SDF4, SEC61A1, SENP3, SEPTIN9, SF3B3, SHMT2, SKIC2, SLC1A5, SLC25A1, SLC39A14, SLC39A7, SLC4A2, SLC7A1, SMARCD1, SMARCD2, SMG5, SMPD4, SND1, SNRNP200, SREBF1, SREBF2, SSRP1, STIP1, SUPT6H, SURF4,
SYMPK, SZRD1, TAF15, TAOK2, TBC1D9B, TKT, TM9SF4, TMED9, TMEM214, TRAF7, TRAP1, TRIM28, TTLL12, U2AF2, UBA1, UBFD1, UPF1, VARS1, VCP, XAB2, XPO5, XPOT, YARS1, ZC3H7B, ZDHHC5
